Organism: Homo sapiens
Source: PTMsigDB
Category: disease-associated sites curated by PhosphoSitePlus

Proteins with sites that go up (11):
- BCLAF1 (BCL2 associated transcription factor 1): S290 up; PMID 34372878
- CHEK2 (checkpoint kinase 2): T68 up; PMID 33747205
- KRT8 (keratin 8): S432 up; PMID 22344252
- NCOA3 (nuclear receptor coactivator 3): T1067 up; S1062 up; PMID 31975428
- PDK1 (pyruvate dehydrogenase kinase 1): T338 up; PMID 31578148
- PGK1 (phosphoglycerate kinase 1): S203 up; PMID 31578148
- RHOA (ras homolog family member A): Y42 up; PMID 31056743, 33388549
- SIAH2 (siah E3 ubiquitin protein ligase 2): T279 up; S6 up; PMID 33536006
- STMN2 (stathmin 2): S50 up; PMID 23893240
- TPI1 (triosephosphate isomerase 1): S58 up; PMID 34936872
- XIAP (X-linked inhibitor of apoptosis): S87 up; PMID 23749209

Proteins with sites that go down (2):
- H2AX (H2A.X variant histone): Y142 down; PMID 31151422
- YAP1 (Yes1 associated transcriptional regulator): T83 down; PMID 32271880

Proteins with sites that go both ways (1):
- P68431: K9-m3 up; K4-m2 up; K9-ac down

Signature: gastric cancer
